Organism: Homo sapiens
Source: miEAA, miRTarBase mature

microRNAs (1):
hsa-miR-335-5p

microRNA set: TRBV7-3
